Gene list: Classic galactosemia ORPHA:79239
Species: Homo sapiens
Database: Enrichr library Orphanet Augmented 2021
Set type: genes associated with a disease
Resource: http://www.orphadata.org/

Genes (101):
NPRL2, LMBR1L, PTPRCAP, ITIH4, SLC25A42, RGS14, ZNF76, CCDC159, PILRB, AP000347, PHKG2, SPSB3, DCAF11, SIRPG, DHRS12, ICAM3, AP1G2, OSGEP, VRK3, CD79B, ATG16L2, PLA2G6, ZAP70, TBC1D10C, ARMH1,
HEMK1, ACAA1, NXF1, TRBC1, ITFG2, PPOX, GRAP, VPS28, TRBV19, CHKB, TMUB2, CYBC1, CD3E, SULT1A3, ARRDC5, UBA7, ZBTB48, CD7, CSAD, NSUN5P2, SLC35H1, IL11RA, TMC8, GLYCTK, APBB3,
NKG7, DGLUCY, TAFAZZIN, SEPTIN1, ABCD4, MAN2C1, ANKZF1, CDK10, SIGIRR, BTN3A1, ACAD10, CTC1, TTC31, TMEM80, ARHGEF1, DMAP1, DELE1, CDK5RAP3, WDR45, GCDH, GZMM, FLT3LG, HEXD, ZFAND2B, GZMK,
IGFLR1, TUBGCP6, ING4, CD247, METTL17, SUN2, TEPSIN, GSTK1, PGGHG, ELMOD3, TMEM175, SDR39U1, DHRS1, MPPE1, ACAP1, CCS, U2AF1L4, GALT, ZNF276, POLM, ACBD4, PHYKPL, NCR3, SEC31B, NIT1,
YJU2B
